Organism: Homo sapiens
Source: Rat Genome Database disease ontology annotations
Evidence codes: EXP inferred from experiment; IAGP association of genotype and phenotype

Genes annotated directly (2):
- PNPLA6 (patatin like domain 6, lysophospholipase): IAGP from ClinVar PMID:25741868
- RNF216 (ring finger protein 216): EXP from CTD; IAGP from ClinVar; IAGP from OMIM; 3 more

Disease: Gordon Holmes syndrome
An inherited metabolic disorder characterized by progressive cognitive decline, dementia, hypogonadotropic hypogonadism, and variable movement disorders resulting from disordered ubiquitination that has material basis in homozygous or compound heterozygous mutation in the RNF216 gene on chromosome 7p22.1.
Identifier: DOID:0111587
Synonyms: CAHH; cerebellar ataxia and hypogonadotropic hypogonadism; cerebellar ataxia-hypogonadism syndrome; deficiency of luteinizing hormone-releasing hormone with ataxia; GDHS; LHRH deficiency and ataxia
Parent terms: is a autosomal recessive disease; is a cerebellar ataxia; is a hypogonadotropic hypogonadism; is a inherited metabolic disorder
